Sporadic Creutzfeldt-Jakob Disease
Homo sapiens, Rat Genome Database disease ontology annotations

Identifier: DOID:9000794
Parent terms: is a Creutzfeldt-Jakob disease
Evidence codes: IDA direct assay; IEP expression pattern

Genes annotated directly (7):
- EIF2AK2 (eukaryotic translation initiation factor 2 alpha kinase 2): IDA PMID:19151623
- GUCY1B1 (guanylate cyclase 1 soluble subunit beta 1): IEP PMID:15571982
- MAPT (microtubule associated protein tau): IEP PMID:27929120
- NEFH (neurofilament heavy chain): IEP PMID:27929120
- NEFL (neurofilament light chain): IEP PMID:27929120 | severity, IEP PMID:29391125
- S100B (S100 calcium binding protein B): IEP PMID:27929120
- YWHAG (tyrosine 3-monooxygenase/tryptophan 5-monooxygenase activation protein gamma): IEP PMID:27929120
